Organism: Homo sapiens
Source: Harmonizome dataset HMDB Metabolites of Enzymes
Set type: metabolite
Association: protein-metabolite associations by manual literature curation
Measurement: association by literature curation

Genes (80):
- PITPNC1 (phosphatidylinositol transfer protein cytoplasmic 1)
- ATP8B1 (ATPase phospholipid transporting 8B1)
- PLCB1 (phospholipase C beta 1)
- PLCE1 (phospholipase C epsilon 1)
- CAVIN2 (caveolae associated protein 2)
- ATP10B (ATPase phospholipid transporting 10B (putative))
- PITPNA (phosphatidylinositol transfer protein alpha)
- PITPNB (phosphatidylinositol transfer protein beta)
- PLCB3 (phospholipase C beta 3)
- ATP10D (ATPase phospholipid transporting 10D (putative))
- PIGB (phosphatidylinositol glycan anchor biosynthesis class B)
- ATP10A (ATPase phospholipid transporting 10A (putative))
- PIK3CD (phosphatidylinositol-4,5-bisphosphate 3-kinase catalytic subunit delta)
- INPP5D (inositol polyphosphate-5-phosphatase D)
- ATP8A2 (ATPase phospholipid transporting 8A2)
- ASAP1 (ArfGAP with SH3 domain, ankyrin repeat and PH domain 1)
- PIGV (phosphatidylinositol glycan anchor biosynthesis class V)
- PLCXD1 (phosphatidylinositol specific phospholipase C X domain containing 1)
- PLCH2 (phospholipase C eta 2)
- ATP8B3 (ATPase phospholipid transporting 8B3)
- PLSCR3 (phospholipid scramblase 3)
- PIGU (phosphatidylinositol glycan anchor biosynthesis class U)
- PLSCR4 (phospholipid scramblase 4)
- PIGH (phosphatidylinositol glycan anchor biosynthesis class H)
- PIK3C3 (phosphatidylinositol 3-kinase catalytic subunit type 3)
- ATP8A1 (ATPase phospholipid transporting 8A1)
- PIGZ (phosphatidylinositol glycan anchor biosynthesis class Z (Gwada blood group))
- PLCZ1 (phospholipase C zeta 1)
- ATP11B (ATPase phospholipid transporting 11B (putative))
- PIGM (phosphatidylinositol glycan anchor biosynthesis class M)
- PIGN (phosphatidylinositol glycan anchor biosynthesis class N)
- PIGX (phosphatidylinositol glycan anchor biosynthesis class X)
- PIGF (phosphatidylinositol glycan anchor biosynthesis class F)
- PLEKHA8 (pleckstrin homology domain containing A8)
- ATP11C (ATPase phospholipid transporting 11C (ATP11C blood group))
- ATP8B4 (ATPase phospholipid transporting 8B4 (putative))
- PITPNM2 (phosphatidylinositol transfer protein membrane associated 2)
- PLCB4 (phospholipase C beta 4)
- PIGL (phosphatidylinositol glycan anchor biosynthesis class L)
- PIGA (phosphatidylinositol glycan anchor biosynthesis class A)
- PLCG2 (phospholipase C gamma 2)
- PIGQ (phosphatidylinositol glycan anchor biosynthesis class Q)
- INPPL1 (inositol polyphosphate phosphatase like 1)
- PIK3CB (phosphatidylinositol-4,5-bisphosphate 3-kinase catalytic subunit beta)
- PLSCR2 (phospholipid scramblase 2)
- PLCB2 (phospholipase C beta 2)
- PIGC (phosphatidylinositol glycan anchor biosynthesis class C)
- PIGT (phosphatidylinositol glycan anchor biosynthesis class T)
- PLCXD3 (phosphatidylinositol specific phospholipase C X domain containing 3)
- PREX1 (phosphatidylinositol-3,4,5-trisphosphate dependent Rac exchange factor 1)
- PIK3CG (phosphatidylinositol-4,5-bisphosphate 3-kinase catalytic subunit gamma)
- PLCG1 (phospholipase C gamma 1)
- PLTP (phospholipid transfer protein)
- PISD (phosphatidylserine decarboxylase)
- PIGO (phosphatidylinositol glycan anchor biosynthesis class O)
- PLCXD2 (phosphatidylinositol specific phospholipase C X domain containing 2)
- PIP4P2 (phosphatidylinositol-4,5-bisphosphate 4-phosphatase 2)
- PIP4P1 (phosphatidylinositol-4,5-bisphosphate 4-phosphatase 1)
- PIGY (phosphatidylinositol glycan anchor biosynthesis class Y)
- PIGS (phosphatidylinositol glycan anchor biosynthesis class S)
- PITPNM3 (PITPNM family member 3)
- PLSCR5 (phospholipid scramblase family member 5)
- PIGG (phosphatidylinositol glycan anchor biosynthesis class G (EMM blood group))
- PTDSS2 (phosphatidylserine synthase 2)
- PTEN (phosphatase and tensin homolog)
- PIGW (phosphatidylinositol glycan anchor biosynthesis class W)
- ACAP1 (ArfGAP with coiled-coil, ankyrin repeat and PH domains 1)
- PLA1A (phospholipase A1 member A)
- ATP8B2 (ATPase phospholipid transporting 8B2)
- PLSCR1 (phospholipid scramblase 1)
- PLCD1 (phospholipase C delta 1)
- PTDSS1 (phosphatidylserine synthase 1)
- ATP11A (ATPase phospholipid transporting 11A)
- PIK3CA (phosphatidylinositol-4,5-bisphosphate 3-kinase catalytic subunit alpha)
- PLCD3 (phospholipase C delta 3)
- ATP9A (ATPase phospholipid transporting 9A)
- TPTE2 (transmembrane phosphoinositide 3-phosphatase and tensin homolog 2)
- PITPNM1 (phosphatidylinositol transfer protein membrane associated 1)
- PLCD4 (phospholipase C delta 4)
- PLCH1 (phospholipase C eta 1)

Gene list: PIP(18:1(9Z)/20:4(5Z,8Z,11Z,14Z))
Link: http://www.hmdb.ca/metabolites/HMDB09980
